congenital amegakaryocytic thrombocytopenia
Homo sapiens, Rat Genome Database disease ontology annotations

A thrombocytopenia that is characterized by a severe reduction in megakaryocyte and platelet numbers.

Identifier: DOID:0090118
Synonyms: CAMT; congenital amegakaryocytic thrombocytopenic purpura
Parent terms: is a autosomal recessive disease; is a physical disorder; is a thrombocytopenia
Child terms with annotated genes: congenital amegakaryocytic thrombocytopenia 2 (1); congenital amegakaryocytic thrombocytopenia 1 (1)
Evidence codes: EXP inferred from experiment; IAGP association of genotype and phenotype; ISS sequence or structural similarity

Genes annotated directly (1):
- MPL (MPL proto-oncogene, thrombopoietin receptor): EXP from CTD; IAGP from ClinVar; IAGP from ClinVar PMID:10971406; 18 more

Further genes annotated to more specific terms (1):
THPO
